Organism: Homo sapiens
Source: GenCC gene-disease validity submissions

Genes (1):
- PYCR1 (pyrroline-5-carboxylate reductase 1): definitive (autosomal recessive, Ambry Genetics); strong (autosomal recessive, Genomics England PanelApp); strong (autosomal recessive, G2P) PMID:19648921; strong (autosomal recessive, PanelApp Australia) PMID:4076251 PMID:9648921; 1 more

Disease: PYCR1-related de Barsy syndrome
Identifier: MONDO:0013755
